P02753 Methionine biosynthesis
Mus musculus, miEAA, miRWalk Pathways mature

microRNAs (1):
mmu-miR-124-3p
